Cell type: Glomerulus, Kidney
Species: Homo sapiens
Database: singleCellBase
Papers: Single-cell transcriptomes from Human kidneys reveal the cellular identity of renal tumors
Tissue: Kidney

Markers, PMID 30093597 (3):
- PODXL (podocalyxin like)
- PTPRO (protein tyrosine phosphatase receptor type O)
- WT1 (WT1 transcription factor)
